# embryonic axis specification (GO:0000578)

Organism: Caenorhabditis elegans
Source: WormEnrichr library GO Biological Process AutoRIF
Set type: genes linked to the term through PubMed papers that mention both

Genes (17):
dnc-1 skn-1 mab-5 egl-5 pie-1 gld-2 lig-4 neg-1 pos-1 dnc-2 lin-39 cyk-4 lin-32 cyb-3 mex-5 gld-3 apx-1
